Organism: Homo sapiens
Source: Harmonizome dataset GO Biological Process Annotations 2023
Set type: biological process
Association: gene-biological process associations from curated gene annotations
Measurement: association by literature curation

Genes (8):
SNAPIN, BLOC1S1, KXD1, BORCS5, BORCS6, BORCS7, BLOC1S2, BORCS8

Gene list: regulation of lysosome size
Link: http://amigo.geneontology.org/amigo/term/GO_0062196
